Cinnarizine
Homo sapiens, Harmonizome dataset HMDB Metabolites of Enzymes

Link: http://www.hmdb.ca/metabolites/HMDB14708
Set type: metabolite
Association: protein-metabolite associations by manual literature curation
Measurement: association by literature curation

Genes (15):
CACNA1C, CACNA1D, CACNA1F, CACNA1G, CACNA1H, CACNA1I, CACNA1S, CYP1A1, CYP1A2, CYP2A6, CYP2B6, CYP2C9, CYP2D6, DRD2, HRH1
